Organism: Homo sapiens
Source: Probes & Drugs

Targets (10):
- ADRA1A (adrenoceptor alpha 1A): biochemical pActivity 6.47
- ADRA1B (adrenoceptor alpha 1B): biochemical pActivity 6.47
- ADRA1D (adrenoceptor alpha 1D): biochemical pActivity 6.47
- ADRA2A (adrenoceptor alpha 2A): biochemical pActivity 6.64
- ADRA2B (adrenoceptor alpha 2B): biochemical pActivity 6.64
- ADRA2C (adrenoceptor alpha 2C): biochemical pActivity 6.64
- DRD1 (dopamine receptor D1): biochemical pActivity 5.0
- HTR1A (5-hydroxytryptamine receptor 1A): biochemical pActivity 5.0
- HTR2A (5-hydroxytryptamine receptor 2A): biochemical pActivity 7.58
- HTR2C (5-hydroxytryptamine receptor 2C): biochemical pActivity 7.36

Compound: PD090379
